Organism: Danio rerio
Source: Gene Ontology annotations
Aspect: biological process
Evidence codes: IBA biological aspect of ancestor; IEA electronic annotation; IGI genetic interaction; IMP mutant phenotype; ISS sequence or structural similarity

Genes annotated directly (9):
- apc (APC regulator of WNT signaling pathway): acts upstream of or within, IGI with ZFIN:ZDB-GENO-090916-1, ZFIN:ZDB-MRPHLNO-060928-5 PMID:20850014; IGI with ZFIN:ZDB-GENO-090916-1, ZFIN:ZDB-MRPHLNO-081015-1 PMID:20850014; IMP PMID:20850014
- ascl1a (achaete-scute family bHLH transcription factor 1a): acts upstream of or within, IMP PMID:21911394
- foxd3 (forkhead box D3): acts upstream of or within, IGI with mitfa PMID:19527705; IMP PMID:19527705
- lin28ab (lin-28 RNA binding posttranscriptional regulator Ab): acts upstream of or within, IMP PMID:21911394 | involved in, IEA
- pou5f3 (POU domain, class 5, transcription factor 3): acts upstream of or within, IGI with ZFIN:ZDB-GENO-090916-1, ZFIN:ZDB-MRPHLNO-081015-1 PMID:20850014
- prmt6 (protein arginine methyltransferase 6): acts upstream of or within, IMP PMID:26487724
- rest (RE1-silencing transcription factor): acts upstream of or within, IMP PMID:22951640
- smcr8b (Smith-Magenis syndrome chromosome region, candidate 8b): involved in, ISS
- yap1 (Yes1 associated transcriptional regulator): involved in, IMP PMID:23494967

Genes annotated directly: involved in, IBA (11):
setdb1b, setdb2, setdb1a, parp10, ddx3xb, ccdc3a, parp142.2, parp14rs2.1, ddx3xa, parp9, parp14rs1

Genes annotated directly: involved in, IEA (8):
lin28b ptbp3 hnrpkl hnrnpk lin28aa otud5a otud5b ptbp1b

Further genes annotated to more specific terms (223):
pnrc1, spout1, mettl14, exosc1, supv3l1, trip12, suz12a, upf3a, pias4a, upf3b, tdrd3, dis3l2, atrx, si:dkey-189a9.6, si:ch211-105f12.3, cnot2, smg8, atf7ip, mir214a, tbp, pnrc2, samd4a, ilrun, si:ch1073-153i20.5, smg6,
smarca1, ctps1a, patl1, srrt, smarcad1a, pan3, bahd1, kmt5ab, smg5, ncbp2, cnot3a, swt1, bmi1a, zgc:110045, h2ax, patl2, pphln1, sars1, bap1, si:dkey-53i3.1, tdrd5, gigyf2, ybx1, mettl3, trim71,
angel2, tarbp2, sirt2, baz2a, zgc:162730, zgc:103482, h2az2a, fxr1, si:ch211-132d3.4, cnot9, tdrd7a, baz2ba, rbmx, upf2, si:dkey-235h8.1, cnot7, cpeb1b, dis3l, tyrobp, cbx3a, tut1, smg7, dre-mir-124-4, plekhn1, ireb2,
clp1, ajuba, upf1, dap, cpeb3, ago3b, zfp36l1a, pym1, tnrc6c1, ezh2, wtip, gpatch3, znfx1, smg1, mir196c, eif4ebp3l, tdrd1, cnot6l, magoh, sb:cb81, rc3h1b, xrn2, tasorb, parn, smyd5,
kat2b, shfl, tdrd15, vrk1, smarca5, ago3a, smg9, hbs1l, skic2, ppp1r11, mir199-3a, suv39h1a, nanos1, zcchc7, si:ch73-41e3.7, tut4, tp53, bend3, dis3, dhx34, mbd1b, zar1, gltpd2a, zc3h7ba, skic8,
cbx1a, spty2d1, exosc5, phf19, linc-mir30e-2, si:ch211-233f10.7, rsf1a, kmt5aa, mov10b.1, snd1, lgr4, si:ch1073-172f18.2, zc3h12ab, exd1, nucleolin, xrn1, cpeb2, dnmt1, ddx6, tasora, exosc2, si:dkey-87o1.3, uhrf1, samd4b, piwil2,
cnot10, hist1h2a10, exosc6, zc3h12aa, prkra, nbas, alkbh5, dicer1, bcdin3d, suv39h1b, hdac8, pum1, henmt1, cpeb4b, hdac1, tdrd7b, piwil1, pde12, dcps, cnot1, tut7, exosc10, tdrd9, ago2, disp2,
arb2a, edc4, dgcr8, noctb, srsf10a, bmi1b, pabpn1l, nsd1a, mov10a, ddx61, tasor2, zgc:114130, edc3, cpeb4a, mov10b.2, eed, tdrd6a, exosc9, ezh1, cnot4a, si:dkey-29h14.11, mbd1a, gigyf1a, banf1, zfp36l2,
suz12b, si:dkey-3h23.2, lsm7, serpine1, dcp1a, smarcad1b, pan2, nsd1b, rbm24a, dapl1b.1, cyfip1, skic3, pld6, helz, rack1, nocta, mettl16, cptp, n4bp1, pelo, ythdf2, chac1, nanos3

GO term: negative regulation of gene expression
Any process that decreases the frequency, rate or extent of gene expression. Gene expression is the process in which a gene's coding sequence is converted into a mature gene product (protein or RNA).
Identifier: GO:0010629
Parent terms: is a regulation of gene expression; is a negative regulation of macromolecule biosynthetic process
Regulates: negatively regulates gene expression
Child terms with annotated genes: negative regulation of cytokine production (13); mRNA catabolic process (74); transposable element silencing (7); post-transcriptional gene silencing (28); negative regulation of translation (41); regulatory ncRNA-mediated gene silencing (58); negative regulation of RNA splicing (4); negative regulation of gene expression, epigenetic (58); mRNA destabilization (44); negative regulation of protein maturation (2); negative regulation of miRNA processing (1); negative regulation of rRNA processing (1)
